O-fucosylpeptide 3-beta-N-acetylglucosaminyltransferase activity
Bos taurus, Gene Ontology annotations

Catalysis of the transfer of a beta-D-GlcNAc residue from UDP-D-GlcNAc to the fucose residue of a fucosylated protein acceptor.

Identifier: GO:0033829
Parent terms: is a acetylglucosaminyltransferase activity
Aspect: molecular function
Evidence codes: IBA biological aspect of ancestor; IEA electronic annotation; ISS sequence or structural similarity

Genes annotated directly (3):
- LFNG (LFNG O-fucosylpeptide 3-beta-N-acetylglucosaminyltransferase): enables, IEA; ISS; IBA
- MFNG (MFNG O-fucosylpeptide 3-beta-N-acetylglucosaminyltransferase): enables, IEA
- RFNG (RFNG O-fucosylpeptide 3-beta-N-acetylglucosaminyltransferase): enables, IEA
